# myelination in peripheral nervous system (GO:0022011)

Organism: Danio rerio
Source: FishEnrichr library GO Biological Process 2018
Set type: genes annotated to a Gene Ontology biological process

Genes (10):
- adcy6a (adenylate cyclase 6a)
- adcy6b (adenylate cyclase 6b)
- adgrg6 (adhesion G protein-coupled receptor G6)
- aldh1a2 (aldehyde dehydrogenase 1 family, member A2)
- bace1 (beta-secretase 1)
- chd7 (chromodomain helicase DNA binding protein 7)
- il7r (interleukin 7 receptor)
- lama2 (laminin subunit alpha 2)
- pard3ab (par-3 family cell polarity regulator alpha, b)
- sox10 (SRY-box transcription factor 10)
